Organism: Drosophila melanogaster
Source: Gene Ontology annotations
Aspect: molecular function
Evidence codes: IBA biological aspect of ancestor; IDA direct assay; IEA electronic annotation; IMP mutant phenotype; ISS sequence or structural similarity; NAS non-traceable author statement; TAS traceable author statement

Genes annotated directly (7):
- nan (nanchung): enables, IMP PMID:32649914
- nompC (no mechanoreceptor potential C): enables, TAS PMID:10744543; NAS PMID:12765692; IDA (part of detection of mechanical stimulus involved in sensory perception of touch) PMID:29617663
- Piezo (piezo): enables, IDA PMID:22343900; IMP PMID:32649914; IEA
- Pzl (Piezo-like): enables, IEA; ISS
- Tmc (Transmembrane channel-like): enables, IBA
- Tmem63 (Transmembrane protein 63): enables, IDA PMID:35780140; IDA PMID:38388853
- Trpgamma (Transient receptor potential cation channel gamma): enables, IDA PMID:26028119

Further genes annotated to more specific terms (4):
ppk30, ppk19, iav, brv1

GO term: mechanosensitive monoatomic ion channel activity
Enables the transmembrane transfer of an monoatomic ion by a channel that opens in response to a mechanical stress.
Identifier: GO:0008381
Synonyms: mechanically gated channel activity; mechanically-gated channel activity; mechanically-gated ion channel activity
Parent terms: is a monoatomic ion channel activity; is a gated channel activity
Child terms with annotated genes: mechanosensitive monoatomic cation channel activity (9)
